Organism: Rattus norvegicus
Source: Gene Ontology annotations
Aspect: biological process
Evidence codes: IMP mutant phenotype; ISO sequence orthology; ISS sequence or structural similarity

Genes annotated directly (5):
- Apoe (apolipoprotein E): involved in, ISO
- Ephb2 (Eph receptor B2): involved in, IMP PMID:26354908
- Ntsr1 (neurotensin receptor 1): involved in, IMP PMID:24831231
- Rag1 (recombination activating 1): involved in, IMP PMID:22964459
- Shank3 (SH3 and multiple ankyrin repeat domains 3): involved in, ISS; ISO

Further genes annotated to more specific terms (13):
- Cck (cholecystokinin)
- Cckbr (cholecystokinin B receptor)
- Crh (corticotropin releasing hormone)
- Drd1 (dopamine receptor D1)
- Drd2 (dopamine receptor D2)
- Gja1 (gap junction protein, alpha 1)
- Grp (gastrin releasing peptide)
- Grpr (gastrin releasing peptide receptor)
- Mef2c (myocyte enhancer factor 2C)
- Npas2 (neuronal PAS domain protein 2)
- Nr3c1 (nuclear receptor subfamily 3, group C, member 1)
- Penk (proenkephalin)
- Ucn (urocortin)

GO term: regulation of behavioral fear response
Any process that modulates the frequency, rate or extent of behavioral fear response.
Identifier: GO:2000822
Synonyms: regulation of behavioural fear response
Parent terms: is a regulation of defense response; is a regulation of behavior; is a regulation of fear response
Regulates: regulates behavioral fear response
Child terms with annotated genes: negative regulation of behavioral fear response (3); positive regulation of behavioral fear response (11)
